# increased embryonic neuroepithelium apoptosis

Organism: Mus musculus
Source: Mouse Genome Informatics, Mammalian Phenotype annotations of single-gene genotypes

increase in the number of cells of the embryonic neuroepithelium undergoing programmed cell death

Genes whose perturbation gives this phenotype (20):
- Ambra1 (autophagy/beclin 1 regulator 1): Ambra1<Gt(pGT1.8geo)1Fcec>/Ambra1<Gt(pGT1.8geo)1Fcec> PMID:17589504
- Aph1a (aph1 homolog A, gamma secretase subunit): Aph1a<tm1.1Bdes>/Aph1a<tm1.1Bdes> PMID:15665098
- Brd2 (bromodomain containing 2): H2-Oa/Brd2<Tg(otx2-lacZ)F5pImat>/H2-Oa/Brd2<Tg(otx2-lacZ)F5pImat> PMID:22885183
- Cited2 (Cbp/p300-interacting transactivator, with Glu/Asp-rich carboxy-terminal domain, 2): Cited2<tm1Jpmb>/Cited2<tm1Jpmb> PMID:11823447
- Daxx (Fas death domain-associated protein): Daxx<tm1Led>/Daxx<tm1Led> PMID:10444590
- Gjc1 (gap junction protein, gamma 1): Gjc1<tm2.1Kni>/Gjc1<tm2.1Kni> PMID:14681043
- H2-Oa (histocompatibility 2, O region alpha locus): H2-Oa/Brd2<Tg(otx2-lacZ)F5pImat>/H2-Oa/Brd2<Tg(otx2-lacZ)F5pImat> PMID:22885183
- Kat14 (lysine acetyltransferase 14): Kat14<Gt(OST388291)Lex>/Kat14<Gt(OST388291)Lex> PMID:19103755
- Kdm2b (lysine (K)-specific demethylase 2B): Kdm2b<tm1Nobu>/Kdm2b<tm1Nobu> PMID:21220025
- Kras (Kras proto-oncogene, GTPase): Kras<tm4.1Tyj>/Kras<+> PMID:15093544
- Lemd2 (LEM domain containing 2): Lemd2<Gt(DD0639)Wtsi>/Lemd2<Gt(DD0639)Wtsi> PMID:25790465
- Lmo4 (LIM domain only 4): Lmo4<tm1.1Gng>/Lmo4<tm1.1Gng> PMID:15691703
- Ncstn (nicastrin): Ncstn<tm1Rroz>/Ncstn<tm1Rroz> PMID:16626651
- Nedd4 (neural precursor cell expressed, developmentally down-regulated 4): Nedd4<Gt(XA209)Byg>/Nedd4<Gt(XA209)Byg> PMID:24080509
- Pagr1a (PAXIP1 associated glutamate rich protein 1A): Pagr1a<tm1Kaig>/Pagr1a<tm1Kaig> PMID:24633704
- Pax3 (paired box 3): Pax3<Sp>/Pax3<Sp> PMID:11914272
- Tcof1 (treacle ribosome biogenesis factor 1): Tcof1<tm1Mjd>/Tcof1<+> PMID:16938878
- Tulp3 (TUB like protein 3): Tulp3<tm1Jng>/Tulp3<tm1Jng> PMID:11406614; Tulp3<tm1Jng>/Tulp3<+> PMID:11406614
- Vcl (vinculin): Vcl<tm1.1Whz>/Vcl<tm1.1Whz> PMID:20644727
- Vegfa (vascular endothelial growth factor A): Vegfa<tm1Gne>/Vegfa<+> PMID:8602242

Identifier: MP:0012701
Synonyms: increased embryonic neural ectoderm apoptosis; increased embryonic neuroectoderm apoptosis; increased neural tube neuroepithelium apoptosis
Parent terms: is a increased neural tube apoptosis
